cone-rod dystrophy 13
Rattus norvegicus, Alliance of Genome Resources disease annotations

A cone-rod dystrophy that has material basis in mutation in the RPGRIP1 gene on chromosome 14q11.2.

Identifier: DOID:0111016
Synonyms: cone-rod dystrophy 4; CORD13
Parent terms: is a cone-rod dystrophy; is a retinitis pigmentosa
Evidence codes: IEA electronic annotation

Associated genes (1):
- Rpgrip1 (RPGR interacting protein 1): implicated via orthology, IEA based on RPGRIP1 (Hsa)
